systemic lupus erythematosus
Homo sapiens, Harmonizome dataset GWASdb SNP-Phenotype Associations

A lupus erythematosus that is an inflammation of connective tissue marked by skin rashes, joint pain and swelling, inflammation of the kidneys and inflammation of the tissue surrounding the heart. (Human Disease Ontology, DOID_9074)

Link: http://jjwanglab.org/gwasdb/gwasdb2/gwasdb2/go_trait/HP:0002725
Set type: phenotype
Association: gene-phenotype associations by manual GWAS curation
Measurement: genetic association by data aggregation from genome-wide association and other genetic association studies

Genes (136):
- MSH5 (mutS homolog 5)
- CFB (complement factor B)
- TSBP1 (testis expressed basic protein 1)
- STAT4 (signal transducer and activator of transcription 4)
- HLA-DRA (major histocompatibility complex, class II, DR alpha)
- TNXB (tenascin XB)
- HLA-DQA1 (major histocompatibility complex, class II, DQ alpha 1)
- ITGAM (integrin subunit alpha M)
- HLA-DQB2 (major histocompatibility complex, class II, DQ beta 2)
- TNPO3 (transportin 3)
- TNFAIP3 (TNF alpha induced protein 3)
- GPR19 (G protein-coupled receptor 19)
- UBE2L3 (ubiquitin conjugating enzyme E2 L3)
- CD80 (CD80 molecule)
- RASGRP3 (RAS guanyl releasing protein 3)
- BLK (BLK proto-oncogene, Src family tyrosine kinase)
- BLTP3A (bridge-like lipid transfer protein family member 3A)
- CDKN1B (cyclin dependent kinase inhibitor 1B)
- WDFY4 (WDFY family member 4)
- LOC100506023
- ILRUN (inflammation and lipid regulator with UBA-like and NBR1-like domains)
- SLC15A4 (solute carrier family 15 member 4)
- ETS1 (ETS proto-oncogene 1, transcription factor)
- XKR6 (XK related 6)
- ITGAX (integrin subunit alpha X)
- BANK1 (B cell scaffold protein with ankyrin repeats 1)
- PXK (PX domain containing serine/threonine kinase like)
- ARID5B (AT-rich interaction domain 5B)
- KIAA0319L (KIAA0319 like)
- PHRF1 (PHD and ring finger domains 1)
- FAM167A-AS1 (FAM167A antisense RNA 1)
- LRRC18 (leucine rich repeat containing 18)
- TNIP1 (TNFAIP3 interacting protein 1)
- LYN (LYN proto-oncogene, Src family tyrosine kinase)
- IRF5 (interferon regulatory factor 5)
- AFF1 (ALF transcription elongation factor 1)
- LRMDA (leucine rich melanocyte differentiation associated)
- ELF1 (E74 like ETS transcription factor 1)
- NOTCH4 (notch receptor 4)
- UQCC2 (ubiquinol-cytochrome c reductase complex assembly factor 2)
- CREBL2 (cAMP responsive element binding protein like 2)
- JAZF1 (JAZF zinc finger 1)
- HIP1 (huntingtin interacting protein 1)
- MUC22 (mucin 22)
- CLDN10 (claudin 10)
- C2 (complement C2)
- APOM (apolipoprotein M)
- IL12RB2 (interleukin 12 receptor subunit beta 2)
- WHR1 (winged helix repair factor 1)
- NMNAT2 (nicotinamide nucleotide adenylyltransferase 2)
- SCUBE1 (signal peptide, CUB domain and EGF like domain containing 1)
- ATG5 (autophagy related 5)
- ICA1 (islet cell autoantigen 1)
- SAMD9L (sterile alpha motif domain containing 9 like)
- CD247 (CD247 molecule)
- ANKS1A (ankyrin repeat and sterile alpha motif domain containing 1A)
- CLEC16A (C-type lectin domain containing 16A)
- ZSCAN26 (zinc finger and SCAN domain containing 26)
- AVEN (apoptosis and caspase activation inhibitor)
- ZNF112 (zinc finger protein 112)
- MUC21 (mucin 21, cell surface associated)
- LAMC2 (laminin subunit gamma 2)
- LINC00305 (long independently transcribed non-coding RNA 305)
- FCGR2A (Fc gamma receptor IIa)
- GRB2 (growth factor receptor bound protein 2)
- CLCA1 (chloride channel accessory 1)
- BANP (BTG3 associated nuclear protein)
- MACROD2 (mono-ADP ribosylhydrolase 2)
- DLG2 (discs large MAGUK scaffold protein 2)
- RAMP1 (receptor activity modifying protein 1)
- CNTNAP2 (contactin associated protein 2)
- ITPR3 (inositol 1,4,5-trisphosphate receptor type 3)
- BBS5 (Bardet-Biedl syndrome 5)
- LEF1 (lymphoid enhancer binding factor 1)
- GRK4 (G protein-coupled receptor kinase 4)
- YDJC (YdjC chitooligosaccharide deacetylase homolog)
- AUH (AU RNA binding methylglutaconyl-CoA hydratase)
- UPK1B (uroplakin 1B)
- DPH2 (diphthamide biosynthesis 2)
- ABCC9 (ATP binding cassette subfamily C member 9)
- STPG2 (sperm tail PG-rich repeat containing 2)
- TTC7A (tetratricopeptide repeat domain 7A)
- NTNG2 (netrin G2)
- SLC29A3 (solute carrier family 29 member 3)
- RHPN2 (rhophilin Rho GTPase binding protein 2)
- TMTC1 (transmembrane O-mannosyltransferase targeting cadherins 1)
- PDE4B (phosphodiesterase 4B)
- ANKRD44 (ankyrin repeat domain 44)
- ANXA6 (annexin A6)
- ITPR1 (inositol 1,4,5-trisphosphate receptor type 1)
- TCF19 (transcription factor 19)
- LY6G6C (lymphocyte antigen 6 family member G6C)
- APOBEC4 (apolipoprotein B mRNA editing enzyme catalytic polypeptide like 4)
- ZSCAN31 (zinc finger and SCAN domain containing 31)
- POLR1H (RNA polymerase I subunit H)
- IKZF3 (IKAROS family zinc finger 3)
- OR4A15 (olfactory receptor family 4 subfamily A member 15)
- SEZ6L2 (seizure related 6 homolog like 2)
- MOB3B (MOB kinase activator 3B)
- NEGR1 (neuronal growth regulator 1)
- BTN2A1 (butyrophilin subfamily 2 member A1)
- NAALADL2 (N-acetylated alpha-linked acidic dipeptidase like 2)
- TMC2 (transmembrane channel like 2)
- HSPA1B (heat shock protein family A (Hsp70) member 1B)
- PGBD1 (piggyBac transposable element derived 1)
- SKIC2 (SKI2 subunit of superkiller complex)
- HCG9 (HLA complex group 9)
- HECW1 (HECT, C2 and WW domain containing E3 ubiquitin protein ligase 1)
- SRCIN1 (SRC kinase signaling inhibitor 1)
- PRRC2A (proline rich coiled-coil 2A)
- CYP1B1 (cytochrome P450 family 1 subfamily B member 1)
- EHMT2 (euchromatic histone lysine methyltransferase 2)
- PLXNA4 (plexin A4)
- ADARB2 (adenosine deaminase RNA specific B2 (inactive))
- MUCL3 (mucin like 3)
- RNF39 (ring finger protein 39)
- SORCS2 (sortilin related VPS10 domain containing receptor 2)
- PUM1 (pumilio RNA binding family member 1)
- PVT1 (Pvt1 oncogene)
- CTNNA3 (catenin alpha 3)
- TSPAN11 (tetraspanin 11)
- VWA7 (von Willebrand factor A domain containing 7)
- PPM1H (protein phosphatase, Mg2+/Mn2+ dependent 1H)
- HIC2 (HIC ZBTB transcriptional repressor 2)
- PLCB1 (phospholipase C beta 1)
- ARPC5 (actin related protein 2/3 complex subunit 5)
- LPAR1 (lysophosphatidic acid receptor 1)
- AVL9 (AVL9 cell migration associated)
- LRRC20 (leucine rich repeat containing 20)
- PALM2AKAP2 (PALM2 and AKAP2 fusion)
- VSIG2 (V-set and immunoglobulin domain containing 2)
- TMEM39A (transmembrane protein 39A)
- IP6K3 (inositol hexakisphosphate kinase 3)
- RSBN1 (round spermatid basic protein 1)
- SOX5 (SRY-box transcription factor 5)
- MCAT (malonyl-CoA-acyl carrier protein transacylase)
